Organism: Mus musculus (genes given as human orthologs)
Source: Harmonizome dataset MPO Gene-Phenotype Associations
Set type: phenotype
Association: gene-phenotype associations from phenotyping studies of knockout mice
Measurement: association by various assays depending on phenotype

Genes (75):
ABL2, ADORA2A, APBA2, ARX, AVPR1B, BBS1, BBS2, BBS4, BDNF, CACNA1B, CACNA2D3, CBLIF, CHST1, CLU, CNR1, COMT, CYP19A1, DRD2, DST, EGR1, EN2, ESR1, ESR2, FEV, FMR1,
GAD2, GCNT4, GDI1, GNG2, GRIA1, GRIN1, GRN, GTF2IRD1, HTR1B, HTT, HYDIN, IGF2BP1, IL6, KIRREL3, LAMA2, LRRC7, LRTOMT, LSAMP, MAOA, MAP6, MC5R, MKKS, NDUFS4, NOS1, NPY1R,
NPY4R, NR2E1, NT5E, OPHN1, OXT, OXTR, POMC, PPT1, PTGER1, PTGS2, RGS2, RGS4, RORB, SHANK3, SYN1, SYN2, SYN3, TACR1, TP73, TPGS1, TPH2, TRPC2, TSN, ZEB1, ZIC2

Set: abnormal aggression-related behavior
domineering, assaultive or forceful physical action (Mammalian Phenotype Ontology, MP_0002061)
Link: http://www.informatics.jax.org/searches/Phat.cgi?id=MP:0002061
